Organism: Homo sapiens
Source: miEAA, miRTarBase mature

microRNAs (6):
hsa-miR-6499-5p hsa-miR-4284 hsa-miR-383-3p hsa-miR-7977 hsa-miR-3178 hsa-miR-24-3p

microRNA set: CCDC122
